# PMC8933915-12935 2022 2542 MOESM7 ESM.xlsx-2-DG MET-SAM MET

Organism: Homo sapiens
Source: Enrichr library Rummagene kinases
Set type: gene sets mined from supplementary tables of open-access papers
Resource: https://rummagene.com/

Genes (52):
- AKR1C1 (aldo-keto reductase family 1 member C1)
- AKR1C2 (aldo-keto reductase family 1 member C2)
- AKR1C3 (aldo-keto reductase family 1 member C3)
- AKR1C4 (aldo-keto reductase family 1 member C4)
- ANG (angiogenin)
- ARHGEF3 (Rho guanine nucleotide exchange factor 3)
- BBS9 (Bardet-Biedl syndrome 9)
- CALB2 (calbindin 2)
- CDA (cytidine deaminase)
- CRAT (carnitine O-acetyltransferase)
- CREB5 (cAMP responsive element binding protein 5)
- CTSD (cathepsin D)
- CUL7 (cullin 7)
- DAB2 (DAB adaptor protein 2)
- FHIT (fragile histidine triad diadenosine triphosphatase)
- HEBP1 (heme binding protein 1)
- HSPB2 (heat shock protein family B (small) member 2)
- IER3 (immediate early response 3)
- IL1RAPL1 (interleukin 1 receptor accessory protein like 1)
- IRF2 (interferon regulatory factor 2)
- KCTD13 (potassium channel tetramerization domain containing 13)
- KLF7 (KLF transcription factor 7)
- LEMD2 (LEM domain nuclear envelope protein 2)
- LOXL1 (lysyl oxidase like 1)
- LRMDA (leucine rich melanocyte differentiation associated)
- LRP10 (LDL receptor related protein 10)
- LTBP4 (latent transforming growth factor beta binding protein 4)
- MAGED1 (MAGE family member D1)
- MGST3 (microsomal glutathione S-transferase 3)
- MTMR11 (myotubularin related protein 11)
- NR1D1 (nuclear receptor subfamily 1 group D member 1)
- PAQR5 (progestin and adipoQ receptor family member 5)
- PLAG1 (PLAG1 zinc finger)
- PLD3 (phospholipase D family member 3)
- PML (PML nuclear body scaffold)
- PROS1 (protein S)
- RAC2 (Rac family small GTPase 2)
- S100A13 (S100 calcium binding protein A13)
- SDC3 (syndecan 3)
- SELENON (selenoprotein N)
- SEMA4B (semaphorin 4B)
- SLC20A1 (solute carrier family 20 member 1)
- SLC25A23 (solute carrier family 25 member 23)
- SNCAIP (synuclein alpha interacting protein)
- TAPBP (TAP binding protein)
- THSD4 (thrombospondin type 1 domain containing 4)
- TMEM158 (transmembrane protein 158)
- TTLL3 (tubulin tyrosine ligase like 3)
- TXNIP (thioredoxin interacting protein)
- VPS28 (VPS28 subunit of ESCRT-I)
- YPEL3 (yippee like 3)
- ZER1 (zyg-11 related cell cycle regulator)

Study: PMC8933915
